# INSR

Organism: Homo sapiens
Source: miEAA, NPInter mature

microRNAs (40):
hsa-miR-103a-2-5p, hsa-miR-1184, hsa-miR-1226-3p, hsa-miR-134-5p, hsa-miR-151a-3p, hsa-miR-154-3p, hsa-miR-182-3p, hsa-miR-186-3p, hsa-miR-193b-3p, hsa-miR-19a-3p, hsa-miR-19b-1-5p, hsa-miR-19b-2-5p, hsa-miR-216a-3p, hsa-miR-29b-1-5p, hsa-miR-3118, hsa-miR-3158-3p, hsa-miR-32-3p, hsa-miR-320e, hsa-miR-34b-3p, hsa-miR-34c-3p, hsa-miR-3529-5p, hsa-miR-375-3p, hsa-miR-379-3p, hsa-miR-4325, hsa-miR-4458,
hsa-miR-4500, hsa-miR-495-3p, hsa-miR-511-5p, hsa-miR-544a, hsa-miR-545-3p, hsa-miR-548p, hsa-miR-548t-5p, hsa-miR-552-3p, hsa-miR-570-3p, hsa-miR-576-3p, hsa-miR-634, hsa-miR-764, hsa-miR-891b, hsa-miR-892b, hsa-miR-98-5p
